# KLF4 (KLF transcription factor 4)

Organism: Homo sapiens
Source: ChEA3 tissue library, lung
Content: genes co-expressed with the factor in samples of this tissue

Co-expressed genes (300):
FOSB, ATF3, NR4A1, EGR2, SLC25A25, JUN, HBEGF, EGR1, ETS2, ZFP36, TRIB1, BTG2, RHOB, EGR3, SOCS3, SGK1, FOS, CSRNP1, SLC19A2, JUNB, OTUD1, MCL1, NCOA7, BCL6, PER1,
KLF9, TOB2, PIGA, NR4A3, MAFB, IQCN, ZFAND5, TP53INP2, UBL3, DDX3Y, ITPKC, KDM6B, PPP1R15A, ICAM4, SDC4, NXF1, SGMS2, NFKBIZ, SLC15A2, CACNA2D2, ZFP36L1, RAB11FIP1, IL6R, ADAMTSL4, BMP2,
SRF, CITED2, ERRFI1, ENTREP1, MTARC2, CBX7, CRY2, SELENOP, TMT1A, TPPP, C11orf96, FAM107A, EPAS1, ZMYND15, KLKB1, HLF, TBC1D9, CEBPD, ACE, ANOS1, THBD, ACADL, LGI3, FHDC1, NEDD9,
MGAT3, RGCC, EFCC1, DLC1, CRTAC1, GATA6, CXCL2, JUND, GEM, DUOX1, EZR, SCN4B, CH507-42P11.8, BHLHE40, KLF6, SIRT1, ZMAT1, SCNN1G, PLA2G4F, ID4, NPNT, CD93, TMPRSS2, LAMP3, PPP1R15B,
CYBRD1, TNS1, SFTPA1, PELI1, CTSO, SFTPC, WIF1, KLF10, SIK1, ERG, ARAP1, AOC3, SFTPA2, LDLR, B3GNT5, STEAP4, BAIAP2, IQSEC1, CLEC7A, TCIM, VEGFD, DNAJA4, RASL11A, CGNL1, PRX,
VEGFA, EFNB2, LMO2, STAT6, SIGLEC1, ZBTB4, PDZD2, TAPT1, LRIG1, SLC39A8, SLC15A3, SEMA4A, ATP12A, ANKRD29, CCN1, KLF2, JMJD7-PLA2G4B, TNS2, JDP2, MEF2A, TIMP3, MAN2C1, MYADM, SFTPD, WSB1,
DUSP6, PLXNA2, NPR1, SAMHD1, CD302, SCNN1B, IL1R1, GSAP, LMTK1, RTL5, CIMAP1B, CX3CL1, FLRT3, BRD2, HSPA12B, GARIN4, DUSP1, RAI2, ARAP3, SUSD6, SACK1E, CYB5D1, ARHGAP31, NEBL, CD83,
ABCA3, GRAMD2A, CYYR1, LTBP4, IL33, MYO15B, ABI3BP, NR4A2, ROBO4, FMO2, LONRF1, IGSF10, FGD5, ITM2B, RNF145, CASZ1, FOXO4, CLIC5, PNPLA6, SPI1, AQP1, ALS2CL, RAPGEF1, TMEM125, CTSZ,
VASH1, MPEG1, CYP4X1, EDNRB, MSR1, CDH5, PHYHIP, AGR3, SLCO2B1, HCAR2, ARHGEF5, ABCA8, ADH1B, NOTCH4, LRRC4, OLR1, ATP2C2, MMRN2, PPP2CB, APOBR, MRC1, SELENBP1, SPRY4, CALCOCO1, IL4R,
AC254995.1, MUC15, SYNPO, PTPN21, PHF2, FOSL2, HK3, KCTD12, CD34, EMP2, ELAPOR2, MKNK2, TSPAN12, SNX1, MIDN, LPL, TNXB, SIDT2, USP54, SKI, PPP1R13B, RNF144B, ADCY4, ICAM1, DENND3,
N4BP1, SLC5A9, PRELP, TAMALIN, PTPRB, EHD4, SLPI, PID1, GNAQ, SFTA3, KNDC1, KLF5, ARGLU1, CYBB, SLC6A1, ACVRL1, MFSD2A, ECM2, NEIL1, RAPGEF3, BCAM, CSF1R, C2, ZC3H12A, CLDN18,
RCAN1, WNT3A, MEGF6, BCL6B, ADAMTS7P3, SLC46A2, MID1IP1, STX12, TTLL3, KCNS3, MGP, ARHGEF37, PRKCE, SOX7, SH3D19, CTSS, APLP2, TMEM88, RIPK1, SOCS2, SLC25A28, MAP3K6, GLUL, RXRA, LMO7
